# N-glycan antennae elongation in the medial/trans-Golgi

Organism: Homo sapiens
Source: Harmonizome dataset Reactome Pathways
Set type: pathway
Association: protein-pathway associations from curated pathways
Measurement: association by literature curation

Genes (20):
ST8SIA3 B4GALT3 B4GALT5 ST8SIA2 B4GALT2 B4GALT1 MGAT5 MGAT2 ST3GAL4 ST8SIA6 MGAT3 MAN2A1 FUT8 B4GALT6 MGAT4C B4GALT4 MAN2A2 MGAT4A ST6GAL1 MGAT4B

Link: http://www.reactome.org/PathwayBrowser/#/R-HSA-975576
